# cellular response to bile acid

Organism: Homo sapiens
Source: Gene Ontology annotations
Aspect: biological process
Evidence codes: IDA direct assay; IEA electronic annotation; IMP mutant phenotype

Any process that results in a change in state or activity of a cell (in terms of movement, secretion, enzyme production, gene expression, etc.) as a result of a bile acid stimulus.

Genes annotated directly (4):
- DGKQ (diacylglycerol kinase theta): involved in, IMP PMID:23767959
- NR1H4 (nuclear receptor subfamily 1 group H member 4): involved in, IDA PMID:10334992; IDA PMID:21757002; IMP PMID:23767959; IEA
- ABCB4 (ATP binding cassette subfamily B member 4): involved in, IDA PMID:17523162
- GPBAR1 (G protein-coupled bile acid receptor 1): involved in, IDA PMID:12419312; IDA PMID:12524422

Identifier: GO:1903413
Parent terms: is a cellular response to lipid; is a cellular response to oxygen-containing compound; is a response to bile acid
